GO term: annulate lamellae
Species: Rattus norvegicus
Database: Gene Ontology annotations
Description: Stacks of endoplasmic reticulum (ER) membranes containing a high density of nuclear pores, thought to form from excess nuclear membrane components, that have been described in a number of different cells. Annulate lamellar membranes are continuous with and embedded within the ER.
Identifier: GO:0005642
Parent terms: is a membrane; part of nuclear outer membrane-endoplasmic reticulum membrane network
Aspect: cellular component
Evidence codes: IDA direct assay; IEA electronic annotation; ISO sequence orthology

Genes annotated directly (7):
- Bicd2 (BICD cargo adaptor 2): located in, ISO
- Eif5a (eukaryotic translation initiation factor 5A): located in, ISO
- Nup153 (nucleoporin 153): located in, IDA PMID:8832404
- Nup62 (nucleoporin 62): located in, IDA PMID:8832404
- Ranbp2 (RAN binding protein 2): located in, IEA; ISO
- Tnpo3 (transportin 3): located in, IEA; ISO
- Xpo1 (exportin 1): located in, IEA; ISO
